Disease: combined oxidative phosphorylation deficiency 23
Species: Xenopus laevis
Database: Alliance of Genome Resources disease annotations
Description: A combined oxidative phosphorylation deficiency characterized by early childhood onset of hypertrophic cardiomyopathy and/or neurologic symptoms, including hypotonia and delayed psychomotor development that has material basis in homozygous or compound heterozygous mutation in the GTPBP3 gene on chromosome 19p13.11.
Identifier: DOID:0111500
Synonyms: COMBINED OXIDATIVE PHOSPHORYLATION DEFECT TYPE 23; COXPD23; GTPBP3-related condition; GTPBP3-RELATED DISORDERS
Parent terms: is a autosomal recessive disease; is a combined oxidative phosphorylation deficiency
Evidence codes: IEA electronic annotation

Associated genes (1):
- gtpbp3.S (GTP binding protein 3, mitochondrial S homeolog): implicated via orthology, IEA based on GTPBP3 (Hsa)
